Organism: Mus musculus
Source: miEAA, GO Annotations indirect mature

microRNAs (124):
mmu-let-7b-5p, mmu-miR-1187, mmu-miR-1198-5p, mmu-miR-124-3p, mmu-miR-124-5p, mmu-miR-132-3p, mmu-miR-136-5p, mmu-miR-139-3p, mmu-miR-141-3p, mmu-miR-148a-3p, mmu-miR-148b-3p, mmu-miR-149-5p, mmu-miR-150-5p, mmu-miR-152-3p, mmu-miR-15a-5p, mmu-miR-17-5p, mmu-miR-181a-5p, mmu-miR-183-5p, mmu-miR-1894-5p, mmu-miR-190a-5p, mmu-miR-192-5p, mmu-miR-194-5p, mmu-miR-1958, mmu-miR-1969, mmu-miR-1970,
mmu-miR-1983, mmu-miR-19b-3p, mmu-miR-1b-5p, mmu-miR-200a-3p, mmu-miR-200b-3p, mmu-miR-200c-3p, mmu-miR-204-5p, mmu-miR-20a-5p, mmu-miR-214-3p, mmu-miR-215-5p, mmu-miR-2183, mmu-miR-21a-5p, mmu-miR-22-5p, mmu-miR-223-3p, mmu-miR-224-5p, mmu-miR-24-3p, mmu-miR-26a-5p, mmu-miR-2861, mmu-miR-296-3p, mmu-miR-297a-5p, mmu-miR-297b-3p, mmu-miR-297b-5p, mmu-miR-297c-5p, mmu-miR-301b-3p, mmu-miR-3065-5p,
mmu-miR-3076-3p, mmu-miR-3076-5p, mmu-miR-3086-3p, mmu-miR-3089-3p, mmu-miR-3091-3p, mmu-miR-30e-5p, mmu-miR-324-3p, mmu-miR-329-3p, mmu-miR-331-3p, mmu-miR-338-5p, mmu-miR-340-5p, mmu-miR-342-3p, mmu-miR-343, mmu-miR-344d-3p, mmu-miR-344e-3p, mmu-miR-345-3p, mmu-miR-3473b, mmu-miR-3473c, mmu-miR-3474, mmu-miR-3475-3p, mmu-miR-34b-5p, mmu-miR-362-3p, mmu-miR-362-5p, mmu-miR-369-3p, mmu-miR-374b-5p,
mmu-miR-377-3p, mmu-miR-3967, mmu-miR-3971, mmu-miR-409-3p, mmu-miR-410-3p, mmu-miR-412-3p, mmu-miR-425-5p, mmu-miR-429-3p, mmu-miR-463-3p, mmu-miR-466a-3p, mmu-miR-466a-5p, mmu-miR-466b-3p, mmu-miR-466c-3p, mmu-miR-466d-3p, mmu-miR-466d-5p, mmu-miR-466e-3p, mmu-miR-466e-5p, mmu-miR-466i-3p, mmu-miR-466i-5p, mmu-miR-466k, mmu-miR-466l-5p, mmu-miR-466m-3p, mmu-miR-466o-3p, mmu-miR-466p-3p, mmu-miR-466p-5p,
mmu-miR-467g, mmu-miR-509-5p, mmu-miR-5104, mmu-miR-511-3p, mmu-miR-5116, mmu-miR-5121, mmu-miR-5127, mmu-miR-541-5p, mmu-miR-590-5p, mmu-miR-599, mmu-miR-665-3p, mmu-miR-666-5p, mmu-miR-692, mmu-miR-703, mmu-miR-743a-3p, mmu-miR-743b-3p, mmu-miR-758-3p, mmu-miR-761, mmu-miR-762, mmu-miR-7b-5p, mmu-miR-879-5p, mmu-miR-880-3p, mmu-miR-9-5p, mmu-miR-92a-3p

microRNA set: positive regulation of axonogenesis (GO:0050772)
